Gene set: EP300 heart mm9
Species: Mus musculus
Database: Enrichr library ENCODE TF ChIP-seq 2015
Set type: target genes near binding peaks of a transcription factor in ChIP experiments
Resource: http://genome.ucsc.edu/ENCODE/downloads.html

Genes (1999):
Tubb2a, Zfp810, Edc3, Pabpc1, Psmd3, Med1, Msl3l2, Sptlc1, Gimap5, Mcfd2, Dhrs3, Ppp4r3a, Sf1, Smim10l1, Eapp, Chchd1, Synj2bp, Arl6ip5, Slc30a5, Natd1, Tsnax, Mblac1, Borcs7, Ier3, Exoc4,
Nmnat3, Hes1, Mms19, Ndufa12, Eif1a, Mnat1, Tpp1, Fmo1, Tob1, Bcar3, Marcks, Mrps23, Bzw1, Leo1, Rabif, Bin1, Mir320, Thoc5, Tfpt, Afg2b, Sidt2, Nfx1, Tcea1, Med15, Zfp560,
Nudt16l1, H2bc18, Spty2d1, Dhx30, Zwint, Fbxo4, Serpine1, Smad7, Stx17, Nol11, Crebzf, Cwc25, Vps8, Cox6a2, Zkscan5, Dhx40, Luc7l, Adat1, Rpl3, Ldha, Mrpl32, Fkbp1a, Mief2, Sf3a1, Gpatch4,
Eme2, Tut1, 5430405H02Rik, Pank3, Drap1, Osgep, Mrpl30, Tor1a, Mrps10, Scnm1, H4c14, Ppip5k2, Rnaseh2c, Nsrp1, Ercc4, Srsf2, Chaserr, Pygm, Ctu2, Commd7, Wdr90, Creg1, Tgoln2, Csrp2, Arrdc3,
Zfp623, Tiparp, Zfp219, Actl6a, Wdfy1, Ppid, H2ax, Txnrd2, Rbm19, Nt5c3b, Hnrnpm, Mplkip, Mir5122, Klhl18, Rps13, Cnpy3, Ubr2, Adcy6, Snhg12, Acer2, Dpm2, Xaf1, Tbcd, Snx5, Nemp2,
Ttc4, Abcc9, Srp68, Sos1, Dohh, Parp2, Dctn5, Cenps, H1f3, Sfpq, Ska2, Slc33a1, Ccrl2, Sphk2, Dffa, Zfp865, Ptprb, Lyset, Gabpb2, Man2b2, H2-T22, Imp4, Psmf1, Gpatch3, Rpl36a,
Arhgap26, Clcn7, Nol7, Pspc1, Bnip1, Iffo1, Gsdmd, Dcaf13, TAZ, Gtf2h5, Lekr1, Casc3, Map3k2, Ift56, Amdhd2, Wdr27, Prox1, Def8, Atg2b, Polr1b, Ogdhl, Prkrip1, Zfp712, Cript, Lonrf3,
Yipf2, Bloc1s4, Ankhd1, Brd7, Vps11, Slc50a1, Gemin6, Senp1, Polr3k, Fmr1, Micos13, Lpin1, Stk16, Fra10ac1, Dnajb6, Letm1, Ropn1l, Rbm25, Zpr1, Tm2d1, Ubxn4, Slfn8, Ppil4, Slc25a3, Ophn1,
Trpc4ap, Wdr45b, Vasn, Fkbp7, Zfp212, Hexim1, Myo10, Bbs5, Plekhj1, Ehd2, Adck2, Zfp689, Tex30, Rps27rt, Bsdc1, Mad2l1bp, Col16a1, Adrb2, Cpox, Zmym6, Plpp3, Slc8b1, Agk, Ociad1, Lrpap1,
Nle1, Snhg15, Tut7, Pfkl, Chchd7, Thrsp, Crkl, Pigl, Eif2d, Fcgrt, Chst7, Gm2093, Trappc6b, Dhx32, Focad, Psma6, Ccndbp1, Polr2j, Cdc42ep4, Mrps34, Dhdds, 9530051G07Rik, Ca14, Fam98b, Ubb,
Tbc1d15, Bckdha, Pias1, Prpf38a, Ndufs3, Nop14, Gpx8, Pcyox1, Ccnl1, Dzip3, Polr2g, Srfbp1, Kcnj2, Irak2, 1700088E04Rik, 1110065P20Rik, Fn3k, Afmid, Cep85l, 4930473A02Rik, Pcf11, Mir1a-1hg, Fam50a, Rrp15, Cnpy2,
Pet100, Adprm, Slc33a2, Snrpc, U2af1, Clpp, Clp1, Rps27, Cul7, LOC100503496, Gm2109, Sfxn2, Inpp5k, Kif18a, H2-Q4, Zfp512, Cct5, Gle1, Fkbp15, Mtres1, Ubac1, Mir718, Kat6a, Ndrg1, Aqr,
Mir546, Akr7a5, Fas, Ints5, Heatr6, Nsmce4a, Eef1akmt1, Plpp7, Cep97, Gda, Slc25a16, Ciao2a, Ulk2, Zfp93, Kxd1, Dand5, Ezh1, Mrpl45, Gga1, Oip5os1, Actc1dt, Zc3h8, Cops9, Vps33b, Zfp53, Tgfbrap1,
Josd2, Ndufaf4, Retsat, Mphosph6, Rbms2, Ahsa1, Rap1b, Tchp, Tcim, C1qbp, Zfp180, Mtdh, Itpripl1, Smo, Usp53, Zfp472, Scrn3, Hdac8, Slc39a9, Cnnm3, Ubl4a, Mterf4, Mettl21a, Hnrnpu, Trps1,
Mrps26, Swt1, Rnu11, Ints3, Hsp90aa1, Aga, Gtpbp6, Lamc1, Ublcp1, Sdr39u1, Mrpl44, Txnl4a, Btg1, A230072C01Rik, Edem2, 2610035D17Rik, Frmd6, Tomm40l, Gnl3, Stk36, Bclaf3, Rnf169, Pja1, Gpn3, Nrros,
Ciapin1, Anapc2, Ptcd1, Capza2, 2810408I11Rik, Gcdh, Anxa11, Dync2i1, Spag8, Taf1c, Hspa8, Adh1, Trak2, Gcn1, Tmed9, Hirip3, 2410124H12Rik, Gm2a, R3hcc1, Trib3, Patz1, Aco2, D3Ertd751e, Fos, Polr3h,
Filip1, Iqcc, 1700101I11Rik, Wwp2, Ier5, Ctdspl2, Psmd2, Snip1, Sertad1, Apbb1ip, Sfxn4, Rbm34, Nagpa, Tmem11, Rgcc, Rcc1l, Zfp566, Nars1, Ackr5, Alg2, Fam174c, Taf13, Gm4013, Tmub2, Sertad2,
Daam1, Mlx, Rnf135, Rpl38, Adck5, Timm9, Fbxo22, Trir, Dhfr, Calcrl, Mysm1, G2e3, Plekhm3, Fbxw9, Aarsd1, Tax1bp3, Srp19, Sh3bgrl3, Cog7, Hps1, Cnih4, Nme1, Hnrnpa2b1, Smim8, Snapc5,
Nop56, Mcu, Tial1, Tnfrsf1a, Nme6, Cwc15, Mettl3, Dcaf8, Htr2b, D030047H15Rik, Vwf, Aste1, Csrp1, Rpl28, Lrp11, Adamts10, BC017158, Nrp2, Srsf5, Dnajc10, Ift81, AI314180, Vps33a, Ube2h, Atpaf2,
Manba, Fuz, A330023F24Rik, Prps1, Txndc16, Snapc2, Eng, Loxl1, Abca14, Cops7a, Ark2n, Maml3, Mtpap, Abhd14b, Serinc1, Aldh6a1, Zdhhc20, Map2k4, Ccdc9b, Mlkl, H1f4, E030011O05Rik, Crebrf, Meis1, Armcx3,
Lrrc14b, Mrps6, Itgav, Kti12, Plbd2, Itgb1bp2, H2bc4, Actn4, Dync2li1, Rpp38, Galnt4, Ccdc25, Stoml1, Adprhl1, Pitrm1, Gimap1, Lsm3, Slc25a19, Riox1, Chchd5, Stx8, Rps3a1, E2f4, Vat1, Snora17,
Atp2a2, Sbno2, Aamp, Yipf4, Ier2, Zfp1, Rex1bd, Ddx52, Alkbh1, C1qtnf9, Abcf3, Acyp1, Pex13, Txndc15, Polr1f, Plaat3, Gas5, Sod2, Adgrf5, Ckb, Slc61a1, Ndufb5, Bud13, Ciao3, BC051628,
Plrg1, Cnih1, Mlf1, Eef1akmt2, Efnb1, Malat1, 2810013P06Rik, Pcmtd2, Atl1, Coq3, Rab21, Ttll12, Zfp322a, Itprip, Dexi, Lars2, Fam219a, 9130401M01Rik, Acox1, Yars2, Trnt1, Phyh, Dcakd, Srl, 2610020C07Rik,
Rpl24, Hspe1, Vps16, Nsa2, Snw1, Gpalpp1, Vamp1, Abhd4, Bms1, Nabp2, 1700102H20Rik, Emc4, Tgfbr2, Tmem33, Tctn1, Cwc22, Bbs4, Atp5mf, Cog5, Fastkd2, Ccdc51, Rpl36, Flt3l, Anxa3, Higd2a,
Ddx60, Dlst, Safb2, Atg3, Cflar, Mvp, Mff, Stab1, Pdcl, Nars2, Tmem116, H2bc22, Rtel1, Nfat5, Pus7, Mfn2, Apobec1, Pten, Vars1, Polr1e, Zfp707, Mtf1, Clcc1, C7, Sf3b1,
Map7d1, Mbd5, Ccdc71, Errfi1, Magoh, Pdcd2l, B3galt4, Anks3, Eif2b5, Ccdc148, A330069E16Rik, Ighmbp2, Cars2, Gins1, Mettl25b, Immp1l, Nhp2, Ggnbp1, Nhlrc1, Mfsd1, Zfp207, Gm15408, Ptpn1, Pmpca, Zkscan14,
Rbmx2, Zfp874a, Rpl30, Tmem87a, Glrx2, Glo1, Trub2, Ifi35, Ttf1, Nr2c1, Nubpl, Cpd, Alg1, Baz1a, Sulf2, Atf2, Rhob, Rpl12, Rpl37, Fgfr1, Dph7, Hspa5, Smpd1, Sema7a, Gtf2e1,
Atraid, Slc43a3, Ireb2, Dele1, Commd4, Tmem106b, Cyp51, Tomm7, Smim20, Cdkl3, Dcun1d5, Zc3hc1, Gm16023, Tbc1d7, Pradc1, Tfcp2, Ddx46, Rbm20, Rnf25, Cbx1, Capza1, Zkscan1, Snhg20, Fabp5, 5730455P16Rik,
Mpv17, Fan1, Prpf3, Pcdh17, Ctif, Srsf3, Ift70b, Ints4, Fbxl17, Sub1, Dnajb12, Klhl40, Arfgap1, Brme1, Krtcap2, Evi2b, Ndufaf7, Taf3, Ogg1, Arhgef9, Fancd2, Mdp1, Dcaf17, Ralgapa1, Fcf1,
Taf11, Gm15880, Tvp23b, Il15ra, Itpr1, Tra2b, Glt8d2, Gnpat, Med9, Aplnr, Eif2s3y, Kmt5c, Slc25a34, Nae1, Ppp4r3b, Wdr33, Sil1, BC029722, Marchf3, Adm, Igsf6, Csrnp2, Gnb1, Dpcd, Dcps,
Sem1, Sod1, Osbpl11, Lrrc8c, Klhl11, Vps41, Dglucy, Pgam2, Tnfaip6, Sec23ip, Cdh5, Sugp2, Kdm5b, Mrpl9, Exosc4, Itpkc, Nudt12, Kbtbd7, Rbis, Krr1, Gm11201, Odad4, Ccl2, Gcfc2, Ccdc157,
Emc7, Ccm2l, Slc26a10, Cct2, Tsga10, Atg5, Ripk1, Trim11, Cbx8, Gmpr2, Akt2, Herc2, Dnlz, Tcirg1, Gm10584, Tph2, Actr8, Slbp, Zscan12, Stx12, Rbm18, Armc10, Llph, AI607873, Crat,
Cmtm6, Taf1b, Gls, 2610005L07Rik, D8Ertd738e, Ap2b1, Smap2, Nop58, Zbtb17, Pgrmc1, Clptm1l, Cfap298, Zfp266, Zbtb33, Sephs2, Nup54, Tmem175, Eif2b4, Hspa12b, Thtpa, Cox17, Rmdn1, Dusp1, Tmem242, H3f3b,
C1qa, Mospd1, Pnpla8, Edn2, Slc1a5, Apoe, Setx, Dguok, Plaa, Commd8, Gmfb, Slc3a2, 5530601H04Rik, Siral2, Arhgef2, Mrpl53, Chchd3, H13, Ebna1bp2, Cacul1, Psmb2, Pecam1, Fbxo9, Rps7, Jpt1,
Rps3, Nol9, Tmem182, Bcl2l11, Lmbrd1, Stip1, Drc3, Zscan26, Fbrsl1, Gm2518, Tpgs1, 4921536K21Rik, Rpl27a, Golga7, Isoc2a, Ttc17, Tpm1, Ndufb6, Wwtr1, Cdnf, Rps29, Eif4h, Naf1, Rapsn, Cox8b,
Zfp696, Whamm, Gm15941, Fau, Bbs1, Trim25, Rnps1, Magohb, Snhg10, Toe1, Fbxl22, A930019D19Rik, Usp19, Faap24, Nemf, Mtnap1, Dbr1, Rhbdd2, Eif4g2, Dnajc11, Ssna1, Myg1, Trmt5, Pigx, Trmt1,
Rnd3, Rpl3l, Mettl15, Dync2i2, Aptx, Snord104, Evi2a, Tnfaip3, Phc3, St7l, Kyat3, Polr3c, Calm1, Esco1, Psmd7, Blvra, Arl6ip4, Cnot2, Rnf168, Bckdk, Prorsd1, Tmem14c, Fibp, Mrps35, Psmc4,
Entpd6, Yipf3, Rc3h1, Abcd4, Atp6v0e, Fam110a, Dnai7, Tbcb, Acad9, Zfp87, 5430402O13Rik, Cherp, Utp4, Pbdc1, Fsaf1, Pogk, Etnk1, Vsir, Tm2d2, Irak1, Eif2b1, Pdcd2, Actb, Mrpl33, Tmem143,
Isg15, Ccdc90b, Dph3, Arl14ep, S100a13, Ecm2, Slc30a6, Acot2, Zc4h2, Chid1, Bod1l, BC017643, Acadvl, Fbxo46, Mrps31, Ltap1, Coil, Lrrc56, Mrpl35, Utp20, Tbrg1, Adamts5, Snrpb, Sec61a2, Ciz1,
Lipa, Endog, Tmem214, Zfp830, Tcf12, Ackr3, Npc2, Pdgfd, Phldb2, Rbpms, Gm19710, Trdmt1, Uprt, Clk4, Tigar, Crot, Trim21, Actr6, P3h1, Xrn2, Stk11ip, Kctd5, Mims1, Rft1, Usp16,
Wdr55, Vps29, Ints11, Sra1, Agtpbp1, Fam43a, Pkm, Rmnd5b, Zfyve26, Ddit4, Oxa1l, Smpd4, Cbr4, Sdhb, Pcyt1a, Slc41a1, Slu7, Htt, H2aj, Ppcdc, Ndufa9, Ppan, 6330549D23Rik, Aplp2, Utp15,
Abt1, Zfp157, Zfp518a, Zfp940, Acad10, Dbnl, Ttc27, Ect2l, Col20a1, Akap13, Clcn3, Zfp292, Impact, Msrb3, Cct6b, Ppp4r2, 6330418K02Rik, Nhsl1, Marveld1, Vps4a, Preb, Serhl, Otub1, Synpo2, Elp3,
Frs2, Cav1, Snhg17, Xrcc6, Idh1, Nmnat1, Ror1, Hmbs, Tecr, Flnb, MARC2, Eif3c, Hpf1, Tmem191, Them4, Zfp874b, Arhgef3, Septin7, Snap47, Flvcr1, Zxdc, Nop10, Aaas, Timm21, Ndufaf1,
Uqcrb, Dcp1a, Cnot9, Notch4, Nfs1, Dctn2, A930005H10Rik, Rdh5, Naa60, Wdr25, Arb2a, Rps28, Noc3l, Osbpl7, B2m, 2610507I01Rik, Eif3k, Vps25, A330035P11Rik, Slirp, Eif4a3, Slc9a1, Selenom, Rbm28, Hdhd2,
Mrpl22, Crcp, Tmem256, Shprh, Tor3a, Bola1, Ppp3cb, Dennd10, Osbpl8, Wdr24, Cmklr1, Tfeb, Coa8, Bambi, Tmem167b, Commd9, Surf2, Ovca2, Abraxas1, Cd320, Uap1l1, Ankrd42, Chsy1, Txlnb, Zcchc10,
Emc10, Rtl8a, Hycc1, Slc25a26, Mrps2, Sumo1, Acp2, Rabac1, Stx18, Mllt11, Gpkow, Eif4g1, Sdad1, Rbm12b2, Dpf2, Synpo2l, Asb10, Ddx18, Dnaaf8, Camta2, Smg9, Calu, Ensa, Mul1, Oxnad1,
Trappc13, Opa1, Ythdf3, Ggct, Tsr1, Atad5, Emc2, 2810002D19Rik, Fam229b, Sirt1, Zfyve1, Rin1, Kin, 1810024B03Rik, Ifit3b, Zfp770, Rpl17, Cttn, H4c8, Lmod2, Nabp1, Znrd2, Ranbp2, Polr2m, Tnnc1,
Pcp4l1, Triap1, Uqcrc1, Nup155, Dus4l, Apex1, Endod1, Lsm5, Coq5, Phip, Ankrd33b, Ccnd2, Rnd1, Chmp5, Atg7, Bysl, Hmgcl, Mypn, Zfp35, Hgs, Polr1c, Crbn, Eif3m, Rac1, Colgalt1,
Thumpd2, Pofut4, Klf2, Zfp51, Lmna, Ramac, Med28, Abcc5, Gm5464, Peli1, Rufy2, Cmc1, Gja4, Smim5, Tatdn1, Id1, Tpt1, Sirt2, Gstm2, Bloc1s1, Rps9, Gbp7, Grcc10, Aars2, Ammecr1,
Trappc5, Selenos, Ttc5, Map2k3, Hnrnpc, Atp6v0c, Heatr1, Baz2b, Iah1, Ets1, Gadd45gip1, Fbxl12, Tmem203, Mrps17, Coa5, Ankzf1, Rnf123, Rbm5, Aip, Tnfsf10, Tceal8, Tmco6, Anapc1, Saraf, Gclc,
Timm23, Ctnnd1, Secisbp2, Man1a, Sdhc, 4933433G15Rik, Zfp444, 9330151L19Rik, Glyr1, Polr2k, Tbp, Pus1, AI462493, Chkb, H4c4, Rnf181, Lta4h, Cdk5rap1, Zfp644, Mob1a, Sptlc2, Gpr107, Eif4e2, Lrrc61, Tyw3,
Lsm10, Idh3b, Neat1, Slc25a44, Pnrc2, Dync1li2, Ecd, Rfc2, Ldaf1, Amn1, Sox7, Lbh, Zfp809, Sumf1, 1700054K19Rik, Hnrnpk, Eaf1, Plpp5, Wdr76, Amd1, Herc6, Ccdc22, Rpl10, Ndufs7, Arnt,
Azin1, Mdh2, Mrpl36, Acadsb, Fip1l1, Hsph1, Dph2, Scpep1, Pex6, Pfdn1, Dus2, Larp7, Rassf4, Zc3h18, Srpk3, Jmjd6, Brix1, Pdzd9, Naaa, Ifih1, Amd2, Bax, Trpm4, Zcchc4, Tnip2,
Rpl5, Tbx20, Sirt6, Gdpd1, Anp32e, Atp6v1c1, Smc6, Parg, Trappc4, Clns1a, Mlst8, Mapk8ip3, Tbc1d23, Farsa, Manbal, Dync1i2, Metap1, Gaa, Spef1, Uqcrh, Eya3, Abhd17a, 2900060B14Rik, Des, Mov10,
Slc30a9, Ndufs4, Pdlim3, Sf3b5, Ptgr2, Ufl1, Sar1b, Ercc1, Selenot, Hltf, Ambra1, Rasl2-9, 0610040B10Rik, Blzf1, Mir1a-2, Rbm45, Rnf20, Prpf19, Fnip1, Rnf41, Phf14, Bcas2, Zfp143, Rpl6, Rpl37a,
Mipep, Hk2, Kansl3, Psma5, Rpl31, Nop53, Atp10d, Rmdn3, Hspb8, Ncstn, Klhl21, Alg9, Insr, Msn, Asb18, Trib1, Crim1, Pef1, Decr1, Rpl27, Tmem237, Sh3bgr, Ap5s1, Xirp2, Ccdc6,
Slc25a20, Cnksr3, Mrps33, Serpinb1a, Osgepl1, Mrpl15, Snapc4, 5830454E08Rik, Clhc1, Nes, Ppia, Tmem89, Rrp7a, Ncbp2, Gm10791, F8a, Kbtbd2, Exosc2, Rptor, Bet1l, H4c16, Alg3, Eid2b, Rcc1, Mkln1os,
Tax1bp1, Slc38a10, Swi5, Ddx3y, Unc13a, Jkamp, Atp1b3, Eef1a1, Fbxw8, 1700020M21Rik, Rad52, 2410004B18Rik, Epdr1, Trp53rkb, Ascc1, Fam151b, Nosip, Kctd3, Zfp148, Smim30, Tmem126b, Adap2, Dctn3, Slc72a1, Atp9b,
1500015A07Rik, G6pdx, 1110002L01Rik, Gpr75, Gm20605, Dph5, Tarbp2, Rrn3, 1810012K16Rik, Apbb2, Fstl1, Spata1, Itgb1bp1, Mettl16, Hcls1, Cant1, Ier5l, Rpusd2, Ttll4, Meox2, Fabp4, Ganab, Rhbdd1, Nelfb, H2-T23,
Zbtb43, Tpk1, Prrg1, Sirt7, Abcc10, Ccdc159, AW495222, Ints2, Psmd5, Casz1, Map4k5, Cops7b, Pdha1, Mcts1, Zfp871, Rtcb, Ndor1, Puf60, A330009N23Rik, Ncbp2as2, Zfp235, Fbxl7, Ttc33, Rsl1d1, Rabgap1,
Creb3, Ddx28, Afg1l, Pdrg1, Aagab, Rps24, Mthfd1, Psmb7, Srsf7, Rpl7, Mrps18a, Wipf2, Heatr3, Ablim3, Dnajc19, Rpp14, Tlcd2, Csrp3, Abhd13, Taf6l, Nup43, Fbxo6, Nf2, Cmtr1, Rabepk,
Trnau1ap, Tmem101, Cmc2, Vps52, Pald1, Mrpl58, Bahcc1, Gm5069, Sdc4, Fastk, Bag5, Pik3ip1, Ggps1, Ndufa3, Zfp182, Rps15, Mccc1, Cops8, Idh3a, Tmem67, Pop7, Slc39a7, Psmd12, Bak1, Katna1,
C1d, Hand2, Hddc3, E2f3, Mrpl28, Chek1, Mir1932, Dhrs7b, Dgka, Rpl41, Smcr8, Tango2, C530005A16Rik, Kif3b, Ttc32, Tdp2, Fdxacb1, Ppp1r11, Zdhhc17, 2410006H16Rik, Kat2a, Psmb6, Abca8b, Tmem179b, Tuba4a,
Rsrp1, Tspyl1, Dpm3, Wdr36, Rusc2, AI317395, Orc3, Cebpzos, C030006K11Rik, Gcat, Emc3, Psmb4, Timm44, Guk1, Erbin, Klhl24, Elp1, Xtbd1, Psme3ip1, Tmem198, Bscl2, Jtb, Myoz2, Fggy, E130102H24Rik,
Rpl4, Gba1, Serpinb9, Ano6, Nifk, Hdac5, Tgfbr1, Calhm5, Tjp2, Ubox5, Cryzl1, Zfp638, Ube4a, Gm9895, 6430550D23Rik, Yju2b, 1810062G17Rik, Pex12, 2310011J03Rik, Thop1, 4930488L21Rik, Ralb, Plxna4os1, Ctla2a, Sox18,
Gimap8, Prpf4, Spg11, Arfrp1, Gak, 4932435O22Rik, Tmed4, Zfp426, Gys1, 3110045C21Rik, Gm10941, A930015D03Rik, Tedc2, Nup35, Plekhb2, Zfp111, Cpsf3, Zdhhc4, Tex10, Colgalt2, Smyd1, Atp6v1d, 4930429F24Rik, Lrwd1, Nsun3,
Ciao1, Med8, Pnpla3, Stat1, Ppwd1, Wdsub1, Arfgef2, Wsb1, Cttnbp2nl, Ncam1, Tmem140, Taf8, Eif3d, Khnyn, BC090627, Rnaseh1, Exosc10, Tbc1d20, Snhg3, Cuedc2, Cast, P2ry2, Cog8, Slfn3, BC026590,
Apbb3, Irgm1, Pacrgl, Hypk, Ubl5, Mrps24, Rps23, Zfp54, Tmx4, Gpank1, Prkar1a, Htra2, Ddx3x, Sac3d1, Creb5, Aifm1, Taf5, Tnfrsf1b, Mtfp1, H2-D1, Dhx34, Kbtbd3, Mbip, Tob2, Mrpl1,
Topors, Ccdc59, Tmem209, Atad2b, Obi1, Myl6, Matcap1, Fis1, Gadd45a, 9230114K14Rik, Rhoj, Thap7, Depdc5, Tnks2, Atp6v1e1, Lrch4, Ccdc86, 9530068E07Rik, Chmp6, Creb3l2, Snhg8, Cox6c, Zfp189, Dido1, Aldh3a2,
Ceacam1, Arhgdia, Rundc1, Dgcr6, Klhl6, Grap, Sec62, Mrps27, Cpe, Cldn12, Tmem14a, Ndufaf5, Stk17b, Uqcrfs1, Naa25, Plk2, Trappc11, Naa40, Smad6, Pdzd11, Psma1, Vps72, Mib1, Slc67a1, Tyw2,
Adam10, Supt4a, Qtrt2, Ankle2, Fkbp4, Ints6l, Neu1, AV039307, Ptrhd1, Scp2, Rabep1, Morrbid, Serinc3, Slc7a6os, Senp3, Clic4, Ctsd, Ubfd1, Zfp36, Ufsp2, Polr2c, Pa2g4, Etfbkmt, Cdc42, Bfar,
Thada, Gatb, Sirt4, Atp5pd, Ankra2, Cox7c, Tomm34, 2900076A07Rik, Tmem120b, Sfswap, Trim32, Psmc2, Ucp3, H2-K1, AU019823, Cpt1c, Iqgap3, Fmo5, Rubcn, Ift172, Rpp21, Lgr4, Tk2, A230108P19Rik, Tfe3,
Zfp839, Ezr, Garin5a, Zfp664, Dgat2, Gss, Bloc1s3, Os9, Coxfa4, Napb, Sdhd, Kbtbd6, Abce1, Gbp5, Washc2, Dnajc8, Utp25, Alpk3, Wdr73, Pfdn5, Fcsk, Ccng1, Edem1, Zfp946, Rpf1,
Cpt2, Mars1, Camk1, Nol12, Smpdl3b, Ube2l3, Slc68a2, Myh7b, Atp1a1, Kat8, Zfp764, Naa20, Tmem223, Ubl3, Polr2h, Rpl19, Mxi1, Alyref2, Chmp7, Ccdc9, Fbxo47, Ythdf2, Rpl13, Ajuba, Plscr4,
Foxc1, Rpe, Cyb5a, Ext1, R3hdm1, Wdr91, Nostrin, Psmd13, Cog4, Tor4a, H2ac20, Stambp, Mrps12, Ccdc127, Map2k7, Cep15, Nfib, Trmt44, Zswim6, Champ1, Tmem115, Pik3c2a, Fam110d, Pgbd1, Ddah2,
Lias, Trp53, Pmpcb, Cmss1, Mrpl39, Enc1, Mlh1, Unc45b, Terf2, Wdr53, Chd9, Eral1, Papolg, Tmem69, Gfm2, Fastkd5, Tmem68, Snhg5, Tbpl1, Zcchc9, Cdk10, Fmo2, Spopl, Slc5a3, Zfp12,
Mre11a, Dedd2, 5031434O11Rik, Nudt13, Cenpq, BC037034, Snx27, C330018D20Rik, Pdgfrb, Cited4, Vps4b, Zfp389, Lats2, Lrrc46, Kdm5a, Sin3a, Vasp, Mylip, Pfdn2, Haus5, Ddx5, Tubgcp3, Tmem222, S1pr2, Fgd6,
Ndufb3, C2cd4b, Rab29, Mtln, Tcam1, Cirsr, Tap2, Eif3e, Tmem168, Apool, Ssr4, Arel1, Ndufv3, Syf2, Rnmt, Rpl18a, Stx7, Mocs1, Znhit2, Fam219b, Tsc22d4, Zfp52, Commd5, Atad3aos, Ndufv1,
Caap1, Prickle1, Nit1, Nop2, Exoc3, Rps16, Sspn, MIR5109, Bdp1, Serpinh1, Zrsr2, Gcc1, Arl4d, Cavin1, Rlim, Atp5mg, Armc7, Pttg1ip, Mst1r, 2510039O18Rik, BC005624, Mrpl3, Adgrl4, Skic8, Tmsb4x,
Wdr81, Pdcd6, Pcp4, Prmt3, Tspyl4, Rnf40, Stag1, 1300002E11Rik, Ttc19, Cox7a1, Dmd, Capn10, Dr1, Snrpd1, Hibadh, Lrrc39, H2-L, Osgin1, Tbl3, Trmt11, Pcdh19, Pcolce2, 2010106C02Rik
